hsa-miR-297
Homo sapiens, Harmonizome dataset TargetScan Predicted Nonconserved microRNA Targets

microRNA 297. microRNAs (miRNAs) are short (20-24 nt) non-coding RNAs that are involved in post-transcriptional regulation of gene expression in multicellular organisms by affecting both the stability and translation of mRNAs. miRNAs are transcribed by RNA polymerase II as part of capped and polyadenylated primary transcripts (pri-miRNAs) that can be either protein-coding or non-coding. The primary transcript is cleaved by the Drosha ribonuclease III enzyme to produce an approximately 70-nt stem-loop precursor miRNA (pre-miRNA), which is further cleaved by the cytoplasmic Dicer ribonuclease to generate the mature miRNA and antisense miRNA star (miRNA*) products. The mature miRNA is incorporated into a RNA-induced silencing complex (RISC), which recognizes target mRNAs through imperfect base pairing with the miRNA and most commonly results in translational inhibition or destabilization of the target mRNA. The RefSeq represents the predicted microRNA stem-loop. [provided by RefSeq, Sep 2009] (NCBI Entrez Gene Database, 100126354)

Link: http://www.targetscan.org/cgi-bin/targetscan/vert_70/targetscan.cgi?mirg=hsa-miR-297
Set type: microRNA
Association: target gene-microRNA associations predicted using nonconserved miRNA seed sequences
Measurement: association by computational motif search

Genes (396):
LZTFL1, PNRC1, NALCN, MIR646HG, PRDX3, NEK7, P2RY14, UBE2N, DISC1, AK9, TRMT5, POLR1F, SLC16A14, FANCD2, TOMM20, ADGRL2, TFEC, NMB, ZDHHC15, SLC25A31, GNRHR, PAPSS2, FKBP7, CR2, PTPRC,
U2AF1, MAT2B, ESYT3, ABCC2, ELP3, LDHAL6B, KIAA1958, ZNF83, KIN, PSAT1, KCNV1, ZFP2, SOX15, OLA1, PWWP3B, ANGPTL3, ZNF140, ATXN10, CA10, TGFBRAP1, WDR64, CIMIP6, ABCC4, RNF11, GPR107,
TAF9B, DPY19L3, SRRM1, SLC39A8, SESTD1, ERICH4, IL36B, EGFR, ANKS1B, HNRNPH3, H2BW1, MGAT2, SYNE1, SYNJ1, SPIN4, BTN2A1, MPHOSPH6, MANEA, DNAL1, IL23R, FUS, WWP1, FXYD3, FAM133B, GSTA2,
FHIP2A, FCRL6, GUCY1A2, RAB27A, PSD2, RXRG, LOC253044, VPS4B, OXNAD1, SLCO3A1, BLTP3A, ANXA7, KIR2DS4, PLA2G4A, KIR2DS2, NCBP1, GSTA1, RPAP2, KIF2A, ADGRG7, MRE11, IQGAP1, FERRY3, KCND2, CENPE,
KIR2DL4, ZNF333, FOXI2, RANBP17, MAP3K7, FCGR2A, MTREX, HYAL4, FCGR3A, FCGR3B, KANSL1L, CSKMT, PFDN4, BMF, JAG1, HAS2, KCNH7, NR2C2, ANKRD29, PLXDC1, DPYD, MEF2A, IMPA1, TAF5, KIR2DL2,
KIR3DL1, NLRP14, KIR2DL3, MATN2, ELAPOR2, KIR2DS5, TTC23L, FCGR2C, KIR2DL1, GPC5, KIR3DL2, GLT6D1, GJC3, NKAIN4, NKAIN2, CYP19A1, RPAIN, HMGXB4, CSF1R, HIVEP3, EPHA1, EPS15, GYG1, SDC2, RIMKLB,
ZNF354C, PLP1, FHOD3, USP13, PRKAA1, IFT80, SH3RF2, TMEM196, C8B, NNT, RNLS, DDX60, GSK3B, SIKE1, SSUH2, NTRK2, ZNF660, ZNF816-ZNF321P, KCNJ15, LDHA, SEMA6D, APOOL, HOXC9, CAMTA1, ADAMTS16,
LAIR2, COG6, SAMD13, LRRTM4, WNT16, HIVEP2, GBP6, PLD5, ARHGEF38, FOXD4L4, GJA1, KCNAB3, UBXN2B, TPM1, CACNA1I, TSPAN2, OR11A1, SPSB1, CAMLG, PPP4R2, PIK3R1, MS4A10, STUM, DENR, MMP7,
KIR3DS1, KCTD14, RIMS1, CFAP418, SDHAF3, FGF9, GFPT2, USP24, VEGFA, SEL1L3, NCKAP1, STMN2, PTAFR, POPDC1, ADAMTS9, KCNJ3, MOAP1, INSM1, ABHD17B, TDP1, ESRP1, ETV3, TBX4, FGFRL1, LRP12,
LMLN, SNRNP27, CXCL9, ETFRF1, CAMK4, CEP162, ERLEC1, ZNF75A, ELF2, NELL1, PDCD6IP, FANCF, MTRNR2L1, SCG3, SIX3, XKRYP7, PARPBP, RHOT1, DCC, TMEM242, NDNF, PAM, XKRY, RUNDC3B, PDK1,
OLFM3, RNF139, WASF1, FKTN, ASB11, PRKAB2, HPGD, MAP3K9, SDF4, FAM9C, MARCHF7, CD44, SNW1, EIF4E, HOMER1, CLDN11, RPL31, MIER1, COBLL1, RGS18, ERRFI1, ALG6, EXOSC10, RSPH4A, COX20,
BORCS7, HLA-F, TBL1XR1, KIR2DL5A, FLT1, LHFPL6, GLRX3, ARHGAP24, NUP58, SWAP70, RS1, ATP13A3, RNF144B, PANX3, PGS1, ZNF280D, KLHL7, MOB3B, ABITRAM, SLC44A1, ACTA1, LUZP4, ARHGAP28, MARK1, XRCC4,
SFXN3, RFC3, TCF3, HRK, PDS5A, FYRD1, STRN3, THBS1, CNRIP1, MGAT4A, CALB1, TSNAX, SAP18, CPM, ANKRD31, EPCAM, PHF14, LRRC19, UTS2B, FOXD4L5, CBFB, DUSP7, CXCL10, VPS13C, GRAP2,
GABRG1, KMT2E, PPTC7, MATN3, ALG13, MADCAM1, BRK1, ZNF287, RAB7A, CCBE1, AVL9, KLHL9, ZNF662, SNTB2, MAGEA3, MKRN2, KIR2DL5B, PTGER3, MAGEA6, ATXN3, PKHD1, SKIL, CYP4F2, KATNAL2, ZNF655,
SP1, EIF4G3, CCDC191, TLN2, SIRT3, SERPINB8, KLHDC1, OR51E2, WSB1, GABRG3, ZNF28, MXRA7, SLITRK4, LIX1, IFI16, MRPL35, ZNF175, PLAT, PTPRG, AP1S3, VTA1, MTMR9, MAP9, NPAS3, MRAS,
PDE3B, ZNF575, ZNF25, SPCS2, ARNT, SH3RF1, SSBP2, ZNF684, RUNX1, MMUT, BEST3, TSGA10, TXLNB, IFT54, STARD8, ARV1, SGO1, GDPD1, NIPSNAP2, C1QTNF3, ALG10B
